Disease: Combined oxidative phosphorylation defect type 21
Species: Homo sapiens
Database: Orphanet rare diseases and associated genes
Description: Combined oxidative phosphorylation defect type 21 is a rare mitochondrial disease characterized by axial hypotonia with limb hypertonia, developmental delay, hyperlactatemia, central nervous system anomalies visible on magnetic resonance imaging (e.g. corpus callosum hypoplasia, lesions of the globus pallidus) and multiple deficiency of the mitochondrial respiratory chain complexes in muscle tissue, but not in fibroblasts or liver.
Identifier: ORPHA:420733
Parent terms: is a Mitochondrial disorder due to a defect in mitochondrial protein synthesis; is a Neurometabolic disease

Associated genes (1):
- TARS2 (threonyl-tRNA synthetase 2, mitochondrial): disease-causing germline mutation(s), PMID:24827421
